Organism: Danio rerio
Source: FishEnrichr library GO Biological Process GeneRIF Predicted zscore
Set type: genes predicted for the term from their co-expression with genes already linked to it

Genes (92):
etsrp gna12a lmo2 hsd17b4 dio1 igf1 optn cdk1 aldh7a1 abcc4 cd164 fam53b tm4sf5 pin1 f10 cldn15lb csf3a shbg slco1d1 usb1 rap1b hamp rbp4 egfl7 gpx4a
tmod4 ghrb leg1.2 vdac2 mafba cat mpeg1.1 gata1a sbds gpx4b p2rx4a ifi30a ak2 tfr2 slc7a7 arl6ip1 haus3 tspan36 rpl22l1 uqcrb angptl3 sigirr selenoh aldh1l1 tnfrsf1a
igfbp1a rab5c il4 agt acot13 cnpy1 blvrb tfa rab5ab hbaa1 mif tmem88a csrnp1a aqp1a.1 slc31a1 havcr1 fxyd3 park7 rab1ab leg1.1 pitpnaa pgrmc1 slc11a2 elovl2 snx5
cisha ap1b1 jak2a nme2b.1 rangrf manf keap1a nfkb1 eif3ha gadd45aa igfbp2a adrb1 gfi1b trpv1 tal1 slc16a7 dlx4b

Set: regulation of cellular response to oxidative stress (GO:1900407)
